Low-to-normal blood pressure
Homo sapiens, Human Phenotype Ontology gene annotations

Identifier: HP:0002632
Synonyms: Low-to-normal BP
Parent terms: is a Hypotension

Genes with this phenotype in their diseases (4):
- CLCNKB (chloride voltage-gated channel Kb): Gitelman syndrome (ORPHA:358, frequent)
- KCNJ1 (potassium inwardly rectifying channel subfamily J member 1): Bartter disease type 2 (OMIM:241200)
- SLC12A1 (solute carrier family 12 member 1): Bartter disease type 1 (OMIM:601678)
- SLC12A3 (solute carrier family 12 member 3): Gitelman syndrome (ORPHA:358, frequent)
